Organism: Dictyostelium discoideum
Source: Gene Ontology annotations
Aspect: biological process
Evidence codes: IBA biological aspect of ancestor; IEA electronic annotation; ISS sequence or structural similarity

Genes annotated directly (3):
- DDB_G0277049 (mitochondrial matrix Mmp37 family protein): involved in, IEA; ISS; IBA
- DDB_G0284687 (phospholipase D): involved in, IBA; IEA
- pgs1 (phosphatidylglycerophosphate synthase 1): involved in, IEA; IBA

GO term: cardiolipin biosynthetic process
The chemical reactions and pathways resulting in the formation of cardiolipin, 1,3-bis(3-phosphatidyl)glycerol.
Identifier: GO:0032049
Parent terms: is a phosphatidylglycerol biosynthetic process; is a cardiolipin metabolic process
